15656903-SuppTable1
Homo sapiens, Harmonizome dataset GeneSigDB Published Gene Signatures

Study: PMID:15656903
Link: http://genesigdb.org/genesigdb/signaturedetail.jsp?signatureId=15656903-SuppTable1
Set type: PubMedID
Association: gene-PubMedID associations by PubMedID of publication reporting gene signature
Measurement: association by data aggregation

Genes (2570):
RER1, PKNOX1, GBP1, S100A9, ATP13A2, GNRH1, CAPN1, ABCC3, RPP21, TGFBI, CSH1, AKT2, IL2RG, PAFAH2, LIG3, TM7SF2, GSTP1, DSG2, FUBP1, PPP2CB, EEF1D, CDKN1B, EWSR1, MRPL13, PLIN2,
TARBP1, EPS15, VGF, TSPAN1, MMP16, ACTN4, STXBP2, USP6, STAT4, MAGT1, TCEA2, SELENON, SDHD, TBCA, RIPK3, GSK3A, MX2, ZNF146, SLC30A3, DLK2, IL4R, BIK, ID4, MMP7, TFRC,
GAL, PPP1CB, POLR3K, USP22, SLC37A1, VRK1, GPR108, TNFSF4, MCL1, HLA-DMB, TKTL1, PCDHAC1, TGFB2, POR, PIK3CG, VCAM1, SNRPC, PSMD12, WDR48, PRKAG3, GAB1, FZD6, RANGAP1, NRCAM, PRKAR2B,
DYRK1B, ATF6, PHLDA3, HDAC2, SLC18B1, DKK3, PDCD2, ALDOC, ARF3, LSM10, PCK2, RECQL, LTBP4, YIPF1, C1QA, ARPC1A, WNT2B, PPFIA1, SYT7, UBE2G2, KLF12, KCNQ2, ABCF2, GJA1, TGFBR3,
CPT2, TYROBP, VAMP8, ERCC2, TCL1A, BCL2, SLC25A14, VAMP7, NEDD4, UBE2L6, RAB35, ERCC4, DNAJC6, PPP6C, RANBP6, POU2F2, FGFR1, IRF2BP2, ARF6, RAD23A, RPS25, GNG3, TK2, PLAA, FKBP1A,
NEK6, ANXA3, FBXO22, IFI16, ACP5, FGFR3, PSMD4, TNFSF10, PBX2, RXRA, CASP5, RBBP4, CYP27B1, PSAP, ZFP37, BMP7, HDHD3, PPP5C, PPIF, PEX10, ERCC1, POLR2C, ANGPT2, DNAI1, BIRC5,
ATP11A, RNPEPL1, TP63, TNFAIP1, BARD1, H1-0, ZDHHC5, GGT1, ERMAP, DPF2, LCP2, POP4, MAL, ACTN2, PAWR, TUBA8, UBE4A, CUL1, NFYC, RPL22, LYN, PRDX5, ODF2, PSMA3, CYP27A1,
MOAP1, CLK2, NTRK2, ITGB5, CHGB, IL7, ATP10B, DNAJB2, MAG, PCNA, CLN5, ADGRB2, RBM27, KDM4A, FADD, GHDC, EPHA2, EIF4B, PAEP, ARHGEF6, TFG, DNAJB6, CASP6, TERT, CTNNA2,
SERPINA6, PRF1, ANGPTL3, LHX6, RGS13, PCDHB10, CYP4F3, CUL2, FDXR, BCAR1, JUND, PSME2, HTATSF1, IL24, AURKA, UBTF, WNT2, NR4A1, ROM1, ARR3, MEIS3, UNC79, AK3, ATG4C, CDH16,
FLT3, SREBF2, HSD17B4, CSE1L, RASSF2, MASP1, TSPAN32, AIM2, LY6E, ATP2A3, SUPT3H, NFATC3, GP1BA, STIP1, CTSS, YWHAH, LIFR, CLDN1, STMN1, TUBG1, PLAG1, TNFSF12, UQCRC1, SLC27A4, TBCC,
VAV2, IL18RAP, CRAT, CTSO, HPCAL4, IRF1, LAMA4, SRA1, EVI2A, PMS1, USP2, TSC1, KCNK6, USP4, MAP3K13, LHFPL2, BSCL2, PLXNB3, OGFR, GDF10, UBL7, RAF1, NME4, TPD52L2, APOD,
CCNT1, CASP8AP2, GJB3, SPTAN1, PEX14, CH25H, B2M, GUK1, KIF11, RAD23B, MS4A7, RABEPK, CCNA2, SUPT6H, SNX15, CTH, ACTG2, TCOF1, KMT2C, CAPRIN2, ATF1, CDIPT, PLXND1, ABCC9, IFI27,
EDN2, ICAM2, SMARCD3, SLC25A17, COL4A2, C1orf216, MAP3K6, CTNNA1, PTTG1, UBE2D3, PPP1R3A, NME3, PPARD, ATP8A1, BRCA1, RASGRP2, FBXO4, SOD1, NOS1, PRDX1, MAN2A1, DAPK2, ICMT, GDI2, PIK3R2,
HDAC6, AIFM1, IFITM2, PPIH, CKB, EREG, SLC25A1, AGTR1, SMARCB1, PGAM2, NOS3, RAD50, PDGFRA, LHX1, SMARCD2, RABL2A, CCND1, CXCR5, RAB11A, LCP1, ITGA2, ZNF185, TNFSF13, PPP2CA, CCNL1,
PMM1, ARFGAP1, KLRC3, PCDHA9, VSX1, PICK1, PPP2R1B, ACTR1B, ERBB2, COX15, FABP3, CD63, GTF2E2, ZCCHC10, APOE, SMAD4, MNT, BLCAP, RRM1, SNAI1, IRF7, ARHGEF1, LFNG, RACK1, HSPE1,
NAP1L1, HLA-DMA, ABCC10, SBDS, SLC2A9, RPL27A, ADD1, MAP3K8, HOXB6, CDH13, ITGB6, UBE2G1, CDKN3, SNAP47, MMP24, ATF2, AXIN1, C5, RIPK1, NOVA1, TIMP2, USP37, EDC4, BMP6, THRSP,
CD3G, SFTPD, LYZ, PFDN5, CYP3A4, HDAC8, PIK3CB, PPP1R13B, CCT8, SLC7A9, BAG1, ERP44, CAPZA1, EPB41L3, RARG, HIRA, ARMCX2, HOXD13, VNN1, EP300, HPRT1, FZD4, TRIM9, SMARCA2, GJB5,
CRADD, ADK, GLYATL1, TARDBP, LGI1, HMOX1, FEM1B, DENND2B, ZC4H2, UBE2H, ARF5, PTPRG, IL1RAP, CCNA1, ZNF345, SPRY1, PTPN18, BAG2, MYO1B, IGF2, BAG5, GTF2I, TNNT1, CCT4, IRF2,
STK17A, MAD1L1, POU5F1, CYP8B1, ZNF227, ZNF592, CCN1, GLYAT, MAPK7, GNG13, BTBD10, ICAM5, HEMGN, MDM2, LZTS1, TP53BP1, MNAT1, SLAIN1, CTSB, SLC26A3, AGER, MUL1, INHBB, FOLH1, HOXB5,
SLC25A25, CDH3, KLF4, TRIM32, HMMR, UCK1, TPI1, MGMT, CRYBG1, SHC1, SYVN1, BTG3, MYCBP2, NFIL3, SRPK2, USP9X, ZNF839, MAZ, HAGH, HMBS, HSD17B3, SURF1, NKX3-2, NUCB2, SPSB1,
ASH2L, KLF11, FUT4, ONECUT1, RAN, ACADM, CNTN6, CXCL6, WNT7A, FLAD1, PRKCE, IL13RA2, TFR2, GRIA3, AVP, USP18, PPIE, PVALB, RAB27A, CEBPG, HIVEP1, NUP155, GABBR2, WWP2, MAGEA8,
PXN, XRCC4, TIMP1, RANBP1, CHI3L1, XPO7, UPK1A, CCT6A, AK2, ATF5, TRAF5, GTF3A, UBE2D2, PTK6, TNFRSF11A, ELL, MAP4K4, LPXN, DPYD, PRKCD, MCAM, RECQL4, OAT, HIPK3, AGO1,
RTN4R, NGFR, ANXA8, IFNAR2, FGF4, UBL3, BCL6, BCL7A, AKR7A3, ID1, AKR1D1, ILF3, THBD, STYXL1, TTF1, FGF5, LDHA, ARLN, CAV1, DLK1, SERPINB3, CYP2C9, TMEM109, CD5, MITF,
PCK1, PPP1R1A, GLO1, FBXL7, TUBA4A, PTN, MYCN, IGSF1, CHGA, SLC35B1, ARL4D, PPP1R2, FADS1, DLEU1, STAT5A, RABAC1, CBFB, KCNH3, HSPA4, BIRC3, SLC1A3, PAX6, NSF, LIF, TCF7,
SLC2A5, SMN1, COL9A2, FOLR2, STIM1, RBM5, COX7A1, TAB1, ILK, HSPA8, TMEM53, GADD45B, PPP2R5B, CSF1R, DOLPP1, PPP2R5E, PRKACA, FBXO25, STAT2, ACO1, ETV5, PCDH12, PSMD13, C9orf78, PPIL1,
KARS1, COL11A2, PPT1, CEP55, NEDD8, MAGEF1, RPL18, LHX3, TSC2, SERPINA5, UCHL1, RGR, PLPP2, DSC1, ACKR4, MYCL, AK1, LCMT2, PRSS16, DLX4, TMPO, CDC14B, GCNT1, HLA-DRB3, CHL1,
LHX2, ELAVL2, TLE2, DCTD, MT1E, ARPC5, CDC50A, RUBCN, RAP1A, PTPRT, RNF14, NUCB1, CDH10, MAP4K5, APLP2, ETV6, RBBP7, GLDC, CLK4, MAMLD1, EIF5B, RING1, SHC3, MT2A, RSU1,
PSMC3, DIABLO, HDAC3, FZD3, MRPS15, PIK3C2G, UBE2A, AP3M1, RRN3, CCL20, B3GAT3, GRB14, GGPS1, TRIM23, PIK3CA, GTF2A2, LDB2, MRPS12, MMP9, PPP1CC, CUL3, BMI1, PPP2R5D, FBP1, CHD1,
RND1, TCN1, FGD1, GAS7, AXL, MRPS2, USP25, PRKCSH, VEGFD, IRF5, GCH1, CYP4F2, CDK1, L1CAM, GNG11, TG, SLC35A3, XPC, MICB, MEN1, PSMA4, ACADVL, MAF1, PLSCR3, MTCP1,
FKBP8, MT3, MAPK8IP3, POLE3, KCTD20, DOCK2, ZMPSTE24, IL33R, ATF6B, RGS3, PRKCI, CASK, RAD1, ATP7B, RPS21, RND3, SH2D1A, CBL, PFKP, CDH12, ID3, XRCC1, MDH1, PER3, TGFA,
TESK2, RAB5A, TMEM125, DMTF1, CEACAM1, ITGB8, BCR, FGF1, PIK3C2B, PLA2G6, HLA-DOB, PTEN, NKX3-1, GUSB, HOXC9, EIF5, ARHGDIB, UBL5, APP, BGN, CDKN1C, EDN1, MYC, FZD7, MRPL32,
SDF4, DDB1, BCL2L2, RLF, HLTF, NR2C2, PPP2R5A, CKS2, PPOX, CCN2, CBLC, ALDH3B1, MAP3K5, ACTC1, CCL26, MAPK14, GTPBP1, DDAH2, MMP11, NPDC1, GARRE1, CCN5, GPX7, FBXO5, DNM1,
IL27RA, ELF4, STAC, MAT1A, CDK2, HOXC10, HOXD4, IL20RA, IRX4, IGFBP3, SMARCA1, SIAE, USP8, LAPTM4A, IL36G, TYRO3, TBP, DAP, RYK, TNFSF13B, PADI2, FBXO8, ABCD1, USP12, PIK3R3,
COX17, CASP7, BDKRB2, PRKRA, MAP4K3, ODC1, GDI1, FAH, NFKB2, RAD52, TNFAIP2, TEK, CASP9, HOXC11, PCDH7, CALD1, PSG9, LTF, CDA, CPEB1, HOXB7, ATF4, IL12A, IGF1, SIX1,
RUNX3, WNT11, NDUFB7, MRPL16, HSPA1L, CAMK2N1, CHN1, BAZ2B, UBE2B, ABCC2, CD69, TMEM187, EGR2, HIC1, MFAP2, PCMT1, IMPDH1, ATM, SLC6A8, PTPA, ZNF212, C8A, FAT2, YES1, PAX8,
TRH, EML1, ADAM17, BPGM, MMP19, ST13, CLCN6, RASD1, SULT1A3, PDE6D, C6orf52, NOD1, LAMC3, SPARCL1, CAPZA2, SIGLEC7, AP3S1, SPACA9, SAMSN1, PLAU, RANBP3, NOTCH2, RAD54B, CYP2C8, FGF13,
FOLR3, WDR82, TRIM5, CYP2D7, SLC2A2, TAX1BP1, ITGA7, COL1A2, NDRG1, KIAA0408, PITX1, TIAM2, FANCG, TNFRSF11B, AHR, SPRR3, PRKAG1, BLZF1, LRBA, SOCS1, TRADD, DAP3, CCT7, FAIM, FOS,
RAI2, RPP30, CNTN3, PPIC, AAR2, SH3GLB2, FAM78A, TIMP3, KRT4, FTSJ1, APOL3, RPA2, ABCC8, PRKACB, BARX2, CXCL5, MED22, USP24, DNAJC8, ENPP2, IL17C, BAK1, CNTN2, FGFBP1, NRG1,
TRIP4, ELF1, LTK, FCN1, AMHR2, RAB11B, USP14, ENO2, MCM3, MTHFD2, CDH6, KPNA3, FGF18, PGGT1B, BRD3, KIF12, CDKN1A, NOC3L, PDE4B, LTBP1, UBA2, FGR, CD6, FADS2, ACTL7B,
IL1R2, CCT5, ITGB3BP, TPD52, RECK, RALA, FGF11, PRKCZ, GDF11, SPARC, GBF1, IGFBP1, NR2F6, STK10, IGHMBP2, SELE, OGT, FYN, MAGEA2, TIAL1, CNOT8, ROCK2, NTRK3, TBCD, AGRN,
ARIH1, BMPR1B, CIZ1, HOXC6, ANXA7, OSBPL2, DCK, MYO18A, LYPLA2, GOT1, GAD1, PDHA1, TPT1, CDK4, PAK3, PPP1R26, PCDH9, PLOD2, TRAF1, CDC16, SCNN1D, UBE4B, ARHGDIG, RPS8, PEX1,
CTNNAL1, MAGEB1, WDR13, PLAGL2, MRPL1, CYP1B1, BLK, PPP2R5C, ITM2A, TULP2, PICALM, BMP4, KCNAB2, PKD2L1, FERMT3, IL32, FNTA, ARHGEF5, PPID, TYK2, CYP2J2, CDKN2A, POLDIP2, ORC1, MYBL2,
NFKB1, DLG5, S1PR1, LRP2, USP7, HOXA1, LRRC2, UBC, PAH, NCOA1, ATP5F1C, BIRC2, EBP, CEACAM4, RPL7A, PRCC, PSMC5, MAPKAPK5, MS4A8, PLA2G4B, FGF9, GFI1, THPO, PA2G4, ECH1,
CA9, ALAS1, MFN2, MAPK13, PNMA1, MAD2L1, NFKBIE, GLI2, PQBP1, ACVRL1, MFAP1, SP140, DDIT3, PSME3, TNFRSF8, GTF3C2, SFRP1, SERF1A, ATP4A, PBX1, MTA2, TNS2, LEPROT, ZNF274, PAX3,
TSKU, FBXO7, COL6A3, NXT2, TOM1L1, ISYNA1, HMGN4, ENC1, ICAM4, IL19, HOXA10, SFRP2, LHB, MTCL1, IL1A, ITGA3, CHD3, IL13RA1, TOB2, TNFRSF14, CDH5, SPI1, BYSL, GTF2H1, GPC4,
PCDHA12, PDK2, EPS8, CDH15, KCNQ1, RBP1, AKT3, TNF, TGFB1, GRK2, GLG1, PFKL, HLA-E, NBPF3, SEMA4C, FAM8A1, PTPRO, RAB13, ANXA4, LDB1, CD59, LRRC42, ALDH3A1, C7, ETV1,
FBLN5, MRPS35, HSF2BP, SERPINE1, SMARCC2, BMP1, PPP4R1, GSTM1, CREBL2, EHD1, TACSTD2, PSMB6, ANXA6, LRPAP1, SPOP, AMACR, SH3BGRL2, ACAN, NHERF1, MMP23B, ERG, CD74, MS4A4A, LTBP2, GBP2,
UBN1, TFCP2, PTPN4, MPP1, APLN, IGFBP5, CCL19, STAM2, MIPEP, F8, TFIP11, BLVRB, SLC7A10, PRORP, RAB38, RASAL1, UGCG, HSPB2, KRT20, BMX, CDH8, BNIP1, BCAS2, F10, PTK2B,
INHBA, RANBP2, TANK, S100A10, CCNB1, B4GALT5, MAFF, LRRC32, PSIP1, FLT4, PCF11, GNB1, COL11A1, CD52, A4GALT, TCFL5, MYCBP, UBE2E2, FER, VLDLR, SF3A3, CELSR3, IL7R, SERPINB9, IGFBP6,
SHKBP1, AURKC, CYP4B1, ENTPD3, FGF2, IFI30, SNRPF, HOXA2, HPCA, MAGEA10, ALDOA, PTH1R, SLC67A1, COL12A1, VAX2, POLD3, CCNB2, CITED2, ID2, ZAP70, SLC9A6, MTIF2, MAP3K2, MMP1, RAB32,
OSER1, ATP8A2, FAM151A, MUTYH, TSG101, CHEK1, USP5, TOP3A, E2F1, P4HB, FOSL2, SRF, FMOD, EBI3, RAB5B, MRPL15, CASP1, PIK3CD, GAS2, AGT, INVS, FBP2, IL15, CHD4, TCIRG1,
MAPKAPK2, MCCC1, ANGPTL2, SUPV3L1, IL11RA, SFRP4, PLOD1, IK, HUS1, NFATC1, LGALS8, CDH1, CBFA2T2, ITGB7, ACE, SET, NKTR, DUSP4, SF3A1, FLT3LG, PTPRN2, CLIC4, PLXNB1, GNL2, BCL2L1,
KDR, MYB, SERPINB6, ECM1, GABARAP, CGA, HOXC4, CYP26A1, BAG4, RBL2, CORO1A, MAF, CBFA2T3, MAP3K1, RPS6KA1, H2BC21, HSPA5, STAT6, PITHD1, EIF5A2, HERC2, PLAC1, SNCAIP, MLLT3, ZHX1,
SYK, DNAJB1, COL16A1, PLAT, IL1RN, PSMC2, OAS1, RBBP8, EIF2S2, CHAF1B, PCDHB2, NDUFB4, PHB1, PAFAH1B3, ARRB1, CCL8, BST2, NEDD4L, WASHC5, RAB31, FARP1, DNM1L, CCDC22, ZNF189, MXI1,
ARHGEF3, POLR2F, PRKAB2, EPHB3, PRKG1, FBXO2, TCF20, PGF, EPHB6, TDG, ADD3, MMP3, ALDH1A2, NUDC, FZD10, CLCN7, SLC31A1, PRKAG2, MST1, ANG, SARDH, E2F3, GTPBP2, NUBP1, BCKDHA,
NMI, FRZB, ITGAL, IL6, TMEM33, C14orf132, MEIS2, BMPR2, SIRT1, HSPA6, PANX1, SDC3, TRAF4, FGF20, PPBP, MAP4K1, C11ORF48, ATP6V1C1, MRRF, FBXO9, POLR2G, OGA, IL5RA, VDAC1, GABRD,
XBP1, SKI, CTNND1, KDELR1, CLIC2, YWHAE, PPIL2, PTPN21, DCTN4, PTPRJ, SOX3, PFN1, GALNT12, AOC3, RUNX1, ETV2, PLCG2, ANXA1, WNT5B, SERINC1, NSDHL, CDK10, FLNC, RXRB, GNB5,
NOVA2, SCD, TAFAZZIN, GHRH, TFPT, RRAD, MADCAM1, MLH3, VEGFC, STK16, JTB, RABGGTA, CTBP2, BMP5, MMACHC, VPS35, ACTA2, NR0B2, LTB, USP15, PTGER3, SDCBP, SMAD6, TOP2A, NFRKB,
SDHB, RNPEP, CXCL9, CORO1C, NAALADL1, BIRC6, CDKN2D, PLPP1, FAF1, SGPL1, GSTM3, DIRAS3, CTSD, UROC1, CORT, CCNE1, MLF1, APC, CCR1, TRIP11, U2AF1, CSF3R, ADCY7, GJA4, TAF5,
RPS5, RAB10, PTPRS, LATS2, DMBT1, SIX6, CDKL3, PRMT2IP, THBS1, PTPN11, GTF2H3, MAP2K5, IMPA1, FLNA, CX3CR1, MEAF6, LAMA3, COL5A1, PDCD6IP, NUDT15, RPL24, KCNK4, XRCC5, ANXA9, HGF,
DVL3, BTG1, WHR1, ARL2, IGKV3D-15, CLUH, SFPQ, CC2D1B, MAGEA1, GSTA2, TEC, MRPS27, C2, NEURL1B, SUPT5H, KLF8, KRT16, CCT6B, FCGRT, ARNT, SRR, CDC42SE1, SLC4A1AP, ANXA10, ZNF281,
ZNF711, PTPRB, SFTPA2, AKR1B1, TIMP4, CCL23, CDC25A, CYTL1, GRB7, TNFSF9, STK4, PRKAB1, ATP1B2, CYB561, TGFB3, MAFG, MAGEA3, BCL7B, PAPSS1, TPST2, NAPG, WBP1, UROD, DAXX, NONO,
PAM, SFTPA1, PTK7, ICAM3, CDC37, CBLB, HIVEP2, TTF2, EDNRB, CSF3, MX1, FBXL5, MAPRE1, SPOUT1, SLC2A8, ELP1, TSHR, CD36, CLPX, GMEB1, CXCR1, LEAP2, SHB, PCDHGA8, MTMR4,
PIM2, ARHGDIA, RPL10A, IFIT1, AJAP1, MAPK3, ATP5MF, BUB1, GRB2, THBS4, CDC25B, DAD1, HDGF, CORO2B, WNT5A, FUCA1, GABBR1, GPR37, ARHGAP5, PAK6, MCF2, SPA17, CREB3, OLIG2, MADD,
RPL11, RPP14, GNG10, DNAJC4, NID2, PRKCA, HDAC4, MAFB, BMPR1A, CCNT2, IL10RB, IFI35, SLC2A1, TXK, LHCGR, ORM2, NUP214, LIPA, EPHB4, FDX1, UBE2E3, RBM19, MTOR, PPIB, SMARCC1,
PAQR8, CCNG2, MAP3K12, SPP1, SPRY2, DNAJA3, CEACAM6, MRGPRF, LIPG, USP9Y, PPP1CA, ATP5MC2, ALDH1A3, MATN1, MLANA, PRDM4, CAV2, NOL3, TRRAP, MYRF, UBE2N, SACS, PTPRN, TFDP1, ZPR1,
ELAVL4, CDK6, HNMT, JAK2, FEZ2, CIT, UBQLN1, INHA, RPS14, POLR2H, CCNH, ITIH3, GSTA4, DUSP12, FLT1, UBA52, IFNGR2, MAT2A, KRT19, YWHAQ, CLU, HEYL, DIRAS2, ABCC1, GK,
HGFAC, GLI3, CUL5, MATK, CCL1, TAP1, PPARA, IFNW1, DNAJC12, AKAP3, PPP1R3C, JUNB, DDX6, CSK, LRRFIP2, TYRP1, MEOX2, SMURF1, SELPLG, SMARCA5, CCDC17, ACTL7A, GALE, GLRX, MAPK9,
SERPING1, HIRIP3, ERBB3, RAB2B, APRT, PTGS1, ACTN1, PDGFRL, IL6R, GOT2, SLC9A1, GPM6B, ARL3, TPD52L1, TM4SF1, TGFBR1, TNFRSF10B, ANGPTL7, MET, TCF3, MSH2, SELP, XRCC3, IPO13, GGH,
IL1R1, MAP3K14, AIF1L, ARPC2, TFAP2C, CYP2A6, RABL2B, ELK3, RFC4, CDYL, ADIPOR1, EEF2, WNT4, GDF5, MAPK4, CEACAM7, HCK, CR2, TNFSF11, IL12RB2, GET4, MMP20, H4C11, ALCAM, NDUFS1,
DPAGT1, CENPB, FHL3, BLNK, RPA1, TNFAIP3, ANXA5, ELOA, TP53, CYB5R4, UVRAG, GABRE, CDC27, DNMT1, DICER1, CYP4F8, SLC39A1, SECTM1, MEIS1, PSMD10, ALAD, TRHDE, FGF19, CCNE2, RAMP3,
ATF7, DNAI4, ERF, LRP5, CD53, DNASE2, CDH11, ANXA13, SLC2A3, MSH5, SOCS6, NDUFAB1, NDUFS3, FGF12, ENTPD1, THBS3, SS18, ARHGAP4, RASL10A, OTC, MSH3, UBASH3A, MYO6, NDUFV1, MAGEA6,
LGALS4, QKI, OMD, ARHGAP6, PSMB3, ACKR2, SEC61B, GOLGA4, SCARA3, C4B, USP16, DFFA, TIPARP, USP20, YBX3, ARG1, SLC30A6, CCRL2, NPPB, PSMB9, ACER3, NCAM1, CREG1, PEX12, BCL11A,
OBP2B, C1orf21, JAG2, COL2A1, SEC22C, MRAS, PTPRM, MAP3K4, RAD54L, RPS24, MRPL22, ARHGAP1, MERTK, GFUS, STK11, ASS1, CCN3, IDH3G, ANK3, TCL1B, ELOC, TFAP4, RREB1, MAPK8IP1, TOP1,
PURA, ITGAE, RBX1, ITGB1, DUSP1, GLUD1, SP100, GNAZ, SCG2, NUFIP1, TCF4, CILP2, BNIP2, CDC34, HOXA5, DLEU2, OGG1, CREBBP, TIMM10, RAB3A, LCN2, LDHC, MYO9B, SPRR2C, IL33,
CISH, CYP2B6, FUNDC2, CCNC, DNAJB5, SPINK1, PIM1, FHIT, HOXD8, PMP22, AKT1, BTK, PSMB10, C2CD2L, THAP12, TFF1, RTN3, PRDX2, SPRR2A, SP1, OPCML, SLC3A2, PPP2R1A, MED6, LTA,
E2F5, SMARCE1, HOXD9, ADCY9, HIBADH, CNTNAP2, PTK2, CHFR, IL15RA, UBL4A, SHOX2, LUM, MCM5, LMO2, BCL10, CDKL2, CDH17, CTSV, BNIP3L, NF2, KRT13, ADA, REST, CPT1A, XPA,
AREG, RIPK2, RARA, CDKN2C, KIT, MASP2, MAPKAPK3, KIF20B, OGN, RB1, ARL4C, POU3F2, RASSF1, ITM2B, MPL, ADH1B, PIK3C3, SCGB2A2, FGF7, MRPS33, PLAUR, TUBB4A, PGRMC1, ASPN, IL37,
NMT2, HOXA4, PPFIA3, GDA, LAMC1, PROCR, TUBB, SERPINA3, PLA2G5, BRCA2, IL11, MALT1, PPP1R10, HHEX, NNMT, VWF, BCAR3, ACTR1A, STAM, FNTB, ITGA11, RSAD1, HRAS, PAK1, CHURC1,
MAP2K6, RARB, DDI2, ISG15, POLRMT, GON7, FCN2, UBE2D1, ARF1, RAB29, DKC1, CRH, VHL, CRY1, MAP4K2, EBNA1BP2, ZNF641, ARHGEF2, MCTS1, FZD5, ILF2, ELK1, SLC29A1, UBE3A, FBXL2,
AP4M1, MYBL1, FASTK, BAG3, LYPLA1, IFNAR1, FGFR2, CXCL8, STK17B, TPRG1L, AMFR, MRPL37, BEX3, GHR, MSTN, SNRPA, RARRES2, CRHR1, GAD2, PPP3R1, PDGFB, RSAD2, SFN, ING1, SLITRK2,
EIF2S3, GADD45A, GTF3C4, DNAJC13, PSMA6, SRI, CHD2, PAX5, KRT5, ESRRA, TERF2, HOXB2, GTF2H4, TFDP2, RPS10, NFKBIB, ANXA11, IL1B, ALDH3A2, STAT5B, PPP3CB, TSFM, SNRPG, DAPK3, MAGEB2,
MAGEA12, CTSH, HDAC1, OSTF1, CRLF1, AMPD3, IL2RB, DDX20, FBXO6, NCOA4, RFC2, UBE2L3, ALDH1B1, HSBP1, YY1, EIF4G3, RNF135, CCNI, PPP1R11, CDC23, ATP1A2, OSBP, GYG2, TRAF3, NDST2,
KMT2A, BAD, IRAK1, SEMA3B, SH3GL2, HS3ST1, THAP8, HOXC13, UBE2C, ANGPT1, MAGEC1, MCAT, CDC5L, SOS1, WNT10B, PLA2G2D, CTSK, GPC3, CDH4, TOB1, MAGEB3, PTPRA, NGF, PDGFRB, NRDC,
SGCB, GFI1B, TMEM216, DSG1, SYF2, PIK3R1, CD33, RGS9, RFX2, ING2, CDHR1, PML, DPM2, FLNB, DEDD, RAB14, COL3A1, MAPK10, DCC, GPR183, PSD, PI4K2A, NOTCH4, HS3ST3B1, UQCR11,
ZNHIT2, CDC14A, RAD51C, SRRM2, E2F4, FAAH, ITGB2, FRK, PCBP2, ARHGEF16, STK11IP, LDLRAD4, TOR1B, LCK, DNAJB12, ADSL, NR1D1, CASP3, NINJ1, MAP3K7, CASP10, ZNF33A, BAAT, COL14A1, PTGIS,
GPNMB, MAPK12, EVPL, HIF1A, EMP1, SEMA3C, TNXB, TBCE, FZD9, FLI1, SNX1, CDC42BPB, RNF25, USP21, TXNRD1, BAP1, TRIM14, SDC4, ATP1A3, GOLT1B, CMKLR1, CDH18, PES1, IL6ST, TMEM132A,
RAB27B, ACVR1, SPNS2, CAPG, RPN1, NCAM2, NFKBIA, MMP15, HABP2, SEC61A1, PTPRE, PRKCQ, CCR7, TOPBP1, HDAC5, RAB30, GTF2B, TOP2B, LAPTM5, NLE1, FHL1, WT1, TESMIN, EGR1, IGF1R,
ZBTB26, TMEM205, AKAP9, NME1, VAV3, EPHA1, SNX9, CASP8, PCDHA10, CGB5, CEACAM5, JAK1, POU2AF1, PRR5, TOP3B, EFCAB14, KBTBD8, IL1RAPL1, SHTN1, GABPB2, FAM30A, KISS1, EXT2, CSF2, IL18R1,
FZD1, CLK1, PPFIA4, CIDEB, PAX9, GAS1, NR6A1, DNAJA2, MS4A1, ITGA6, TMEFF1, CCT2, ANKRD49, NDUFS8, MXRA7, RAB26, ABCB6, RAB4B, TXN2, BST1, TKFC, ADGRE2, PDCD5, VBP1, MSN,
CYB561A3, PPP4C, BMP2, CCNF, DLD, MECP2, ECM2, PPP1R7, ARPC1B, CUL4B, ENO3, SLIT1, DUT, PPP3CA, WEE1, MAGEA5P, VDR, MKI67, ABCG1, SLC25A16, LTBR, MTF1, MBTPS1, HTR6, SIRT2,
APAF1, EPHB2, ERCC5, SHBG, STK24, PSMB1, PIK3C2A, STOML1, ABCC5, ZNF117, ITGA9, SOD3, RGS2, BDKRB1, IL16, ZFPL1, RAB36, EGFR, NDUFA1, PTPRK, IQGAP2, MED4, HSPB3, TP53I3, KYAT1,
CDC42, ZNF71, MTX2, CYP24A1, TCEA1, PSMA1, HOXB13, SEC31B, ALDH5A1, MAP2K3, TWIST1, IL13, PDP1, IFITM3, PLA2R1, HEY1, ABL1, IL17B, DEK, NPC2, CSNK2A1, IGHG3, NDRG4, LSM4, AHCY,
TSSC4, ST6GALNAC6, SON, MAPK1, ELOVL1, MLH1, PCDH1, RABIF, IGFBP2, EXT1, PLG, CCL16, SP2, SLC12A4, IGF2R, SMARCD1, POU2F1, MFSD11, KPTN, AASDHPPT, CSF2RB, MST1R, CTSC, PRPF38A, MMP2,
LIPE, SRPK3, CYP11B1, RELB, LHFPL6, COQ10A, PPP1R8, TP53BP2, IKBKE, COL18A1, PTPN12, CACNA2D2, NPR2, RAB5C, PRRG1, CORO2A, NUMA1, ATG2B, PBX3, BCL2A1, CYP46A1, RAD17, PLA2G7, ROCK1, PSMB4,
PTOV1, GJB2, SLC31A2, CBR1, COL4A6, MAP3K10, PAIP2, FANCF, HYAL1, ABCA1, PTPRH, REL, TAL1, SKIL, TCF21, OAS3, FBXL6, PSMD9, ATP6V1B1, ATP2C1, EPAS1, CDK5, TFAP2A, FOSB, PTPN3,
ABCB1, APOC1, HNRNPF, GFOD3P, TIE1, RORC, HK1, NDUFB3, ITGA5, PLPP3, THEMIS2, PTTG1IP, IKBKB, AGPAT2, LMO7, FOLR1, LIG1, RIPPLY1, CRHBP, ITGAV, CNTN1, LDLR, PSMC6, TCL6, IL10RA,
TLE1, CDH19, GTF2F1, MIS12, ANLN, RPS19, VENTX, GRB10, GLS, GARS1, LAMP2, TBPL1, POMC, TTR, SRC, CD4, PSMA5, HSF4, TNKS2, CUL4A, RBBP5, EPOR, TERF1, SERPINB2, SERINC3,
TARBP2, TNFRSF17, RXRG, DAZAP1, ADAM9, PLAGL1, CITED1, POLL, CCND2, ATP5MJ, MMP12, CD84, EDN3, SUCLG1, NTN4, AVIL, DVL2, IQGAP1, ST14, CRKL, PAPSS2, ALPL, SLC15A3, MKNK1, BUB3,
PAPPA, ENO1, MAP2K4, MAFK, SLC22A6, CCR5, PTH, TRAF2, EPB41, USP19, MBD2, GAL3ST1, FAU, HSF2, TRMO, RAB3IL1, CD2, DFFB, VCL, PRKAA1, LBR, TBC1D13, ALDOB, TMUB2, CCR9,
EIF4A2, SPAM1, GAK, TGFBR2, RFC3, TK1, ETS2, JAG1, ITGA10, SKP1, CEACAM8, TNFRSF21, KPNB1, PTPN22, PKM, C1S, PTPN7, PTGIR, MDM4, SCEL, PTPN6, ZNF43, GFAP, RAP1B, OSMR,
P2RY6, MAP7, FYB1, JUN, PINK1, SCN3A, STAT1, OAS2, HCRTR1, IDE, EIPR1, EIF2B5, COQ4, NUBP2, PCDHGA12, ESPL1, GPR3, NUDT9, LTA4H, UBE2I, NRP2, ATF3, EMC8, NBL1, NKG7,
CCR2, ZNF510, NPM3, CDC6, PRDM2, ALDH3B2, DSCC1, EPO, TRAP1, EML2, DGCR6L, CXCL3, RBBP6, PLAAT4, ZSWIM8, BBC3, ECE1, ITSN2, CDC25C, ENG
